Pathway: CCR1
Species: Homo sapiens
Database: Institute of Bioinformatics, Enrichment Map gene sets

Genes (24):
MAPK1, STAT1, SRC, RELA, CCL15, NFKB1, CCL5, ZAP70, CCL16, GNA14, CCL23, CCL14, CCL4, CCL8, CREB3, MAPK3, PXN, CCR1, CCL26, CCL3, MAPK14, PTK2B, CCL7, CCL3L3
